Relations of Homo sapiens CLUH in curated interaction databases, through Pathway Commons

CLUH interacts with AAR2 (BioGRID) [PMID 28515276]; ABCC12 (BioGRID) [PMID 33961781]; ABCF2 (BioGRID) [PMID 26344197]; ACSM3 (BioGRID) [PMID 33961781]; ACSM5 (IntAct/BioGRID) [PMID 28514442, 33961781]; APPL1 (BioGRID) [PMID 22863883]; ARHGEF1 (BioGRID) [PMID 35831314]; ARPC3 (IntAct/BioGRID) [PMID 26186194, 28514442, 33961781]; B4GALT2 (BioGRID) [PMID 33961781]; BIRC3 (BioGRID) [PMID 30948266]; C8orf82 (BioGRID) [PMID 32877691]; C9orf78 (BioGRID) [PMID 35241646]; CCNF (BioGRID) [PMID 36114006]; CEBPB (BioGRID) [PMID 35831314]; CELSR3 (IntAct) [PMID 12421765, 14681467]; CFTR (IntAct) [PMID 36012204]; CKAP5 (BioGRID) [PMID 35831314]; CLPB (IntAct/BioGRID) [PMID 28514442, 33961781]; CLPP (BioGRID) [PMID 32628020]; COA8 (IntAct/BioGRID) [PMID 26186194, 28514442, 33961781]; CORO1B (BioGRID) [PMID 35831314]; COX15 (BioGRID) [PMID 32877691]; COX8A (BioGRID) [PMID 34079125]; CYFIP1 (BioGRID) [PMID 22863883]; DCAF4 (IntAct/BioGRID) [PMID 28514442, 33961781].
CLUH interacts with DCAF4L2 (IntAct/BioGRID) [PMID 26186194, 27158335, 28514442, 33961781]; DIDO1 (BioGRID) [PMID 35831314]; DLST (BioGRID) [PMID 35831314]; DNAJB13 (BioGRID) [PMID 33957083]; DNAJC2 (BioGRID) [PMID 33957083]; DNAJC7 (BioGRID) [PMID 33957083]; DSP (BioGRID) [PMID 35012549]; DYNC1LI1 (BioGRID) [PMID 26344197]; DYNC1LI2 (BioGRID) [PMID 26344197]; EEFSEC (BioGRID) [PMID 35831314]; EFTUD2 (BioGRID) [PMID 28515276]; EGLN3 (BioGRID) [PMID 26972000]; EPM2A (BioGRID) [PMID 28675297]; ERCC2 (BioGRID) [PMID 26344197]; F8A1 (BioGRID) [PMID 33961781]; F8A2 (BioGRID) [PMID 33961781]; F8A3 (BioGRID) [PMID 33961781]; FAHD1 (IntAct/BioGRID) [PMID 26186194, 28514442, 33961781]; FECH (IntAct/BioGRID) [PMID 28514442, 33961781]; FGFR3 (IntAct/BioGRID) [PMID 35384245]; FOXD3 (BioGRID) [PMID 33961781]; GAN (BioGRID) [PMID 35831314]; GKAP1 (IntAct/BioGRID) [PMID 27173435]; HDAC11 (IntAct/BioGRID) [PMID 28514442, 33961781]; HDLBP (BioGRID) [PMID 26344197].
CLUH interacts with HMGB1 (BioGRID) [PMID 35831314]; HSCB (IntAct/BioGRID) [PMID 28380382, 33957083]; HSP90AB2P (BioGRID) [PMID 22863883]; HSP90B1 (BioGRID) [PMID 35831314]; HSPA1A (BioGRID) [PMID 32687490]; HSPA1B (BioGRID) [PMID 32687490]; HSPA4L (BioGRID) [PMID 35831314]; HSPA7 (BioGRID) [PMID 32687490]; HSPA9 (BioGRID) [PMID 33957083]; IMMP2L (IntAct/BioGRID) [PMID 31617661]; IRAK1 (IntAct/BioGRID) [PMID 32707033]; KIF2A (BioGRID) [PMID 35831314]; KLHDC3 (BioGRID) [PMID 33961781]; KNSTRN (BioGRID) [PMID 33961781, 35012549]; KRT8 (BioGRID) [PMID 34079125]; LACC1 (IntAct) [PMID 27478939]; LIG1 (BioGRID) [PMID 35831314]; LRRK2 (IntAct) [PMID 31046837]; MAGIX (BioGRID) [PMID 33961781]; MAP1LC3B (BioGRID) [PMID 33545068]; MARS2 (BioGRID) [PMID 33961781]; MCEE (BioGRID) [PMID 33961781]; MCM4 (BioGRID) [PMID 22863883]; MCM5 (BioGRID) [PMID 35831314]; MCM7 (BioGRID) [PMID 22863883].
CLUH interacts with MCUR1 (BioGRID) [PMID 32877691]; MOB3C (BioGRID) [PMID 37536630]; MOS (IntAct/BioGRID) [PMID 26186194, 28514442, 33961781]; MPPED1 (IntAct/BioGRID) [PMID 26186194, 28514442, 33961781]; MRPL40 (BioGRID) [PMID 35831314]; MRPL42 (BioGRID) [PMID 33961781]; MRPL46 (BioGRID) [PMID 35831314]; MSRB1 (IntAct) [PMID 23805218]; MTUS1 (IntAct/BioGRID) [PMID 28514442]; NCKAP1 (BioGRID) [PMID 22863883]; NDUFA10 (IntAct/BioGRID) [PMID 26186194, 28514442, 33961781]; NDUFAF1 (BioGRID) [PMID 33961781]; NIPSNAP3A (BioGRID) [PMID 33961781]; NIPSNAP3B (BioGRID) [PMID 33961781]; NOP58 (BioGRID) [PMID 35831314]; NPHP4 (IntAct/BioGRID) [PMID 27173435]; NTRK1 (BioGRID) [PMID 25921289]; NUSAP1 (BioGRID) [PMID 35831314]; OPA1 (BioGRID) [PMID 32877691]; PARP9 (BioGRID) [PMID 33961781]; PER3 (BioGRID) [PMID 33961781]; PFKFB3 (IntAct/BioGRID) [PMID 28514442, 33961781]; PHYH (BioGRID) [PMID 33961781]; PIH1D1 (BioGRID) [PMID 28515276]; PINK1 (IntAct/BioGRID) [PMID 32707033, 33961781].
CLUH interacts with PLEKHA4 (BioGRID) [PMID 31091453]; PMPCA (IntAct/BioGRID) [PMID 28514442, 33961781]; PPA2 (BioGRID) [PMID 26186194, 33961781]; PPP3CA (BioGRID) [PMID 35831314]; PRKCA (BioGRID) [PMID 35831314]; PRKN (BioGRID) [PMID 35256949]; PRNP (BioGRID) [PMID 36543142]; PRPF4 (BioGRID) [PMID 35831314]; PSMA1 (BioGRID) [PMID 35831314]; PSMB5 (BioGRID) [PMID 35831314]; PSMB6 (BioGRID) [PMID 35831314]; RIPK4 (IntAct/BioGRID) [PMID 26972000]; RNF4 (BioGRID) [PMID 29180619]; RNGTT (BioGRID) [PMID 27432908]; RPGRIP1L (IntAct/BioGRID) [PMID 26638075, 27173435]; RPL27 (BioGRID) [PMID 35012549]; RPL9 (BioGRID) [PMID 35831314]; RPL9P7 (BioGRID) [PMID 35831314]; RPL9P8 (BioGRID) [PMID 35831314]; RPP25L (IntAct/BioGRID) [PMID 27173435]; SIRT7 (BioGRID) [PMID 22586326]; SIX3 (BioGRID) [PMID 33961781]; SIX6 (BioGRID) [PMID 33961781]; SPAG5 (BioGRID) [PMID 33961781, 35012549]; STAU1 (BioGRID) [PMID 29395067, 30948266, 36232890].
CLUH interacts with SYNE3 (BioGRID) [PMID 34079125]; TEFM (IntAct/BioGRID) [PMID 27173435]; TEKT3 (IntAct/BioGRID) [PMID 28514442, 33961781]; THOC3 (IntAct/BioGRID) [PMID 28514442, 33961781]; TP53 (IntAct/BioGRID) [PMID 32807901, 34591612]; TRAPPC2L (BioGRID) [PMID 33961781]; TRIM16 (BioGRID) [PMID 22863883]; TRIM67 (BioGRID) [PMID 36215168]; UBA6 (BioGRID) [PMID 26344197]; UBL7 (BioGRID) [PMID 26344197]; VWA8 (BioGRID) [PMID 32877691]; WDR37 (IntAct/BioGRID) [PMID 26186194, 28514442, 33961781]; WDR90 (IntAct/BioGRID) [PMID 26186194, 28514442, 33961781]; WWP1 (BioGRID) [PMID 35264565]; YARS1 (BioGRID) [PMID 26344197]; ZAR1L (BioGRID) [PMID 33961781]; ZDHHC5 (IntAct) [PMID 31402609]; ZNF321P (BioGRID) [PMID 33961781]; ZRANB1 (BioGRID) [PMID 35944360].